iModulon: PhoP iModulon
Species: Escherichia coli K-12 MG1655
Database: iModulonDB, dataset precise815
Regulator: PhoP
Category: Metal Homeostasis
Overlap with the known regulon: precision 40%, recall 40%
Method: independent component analysis of an RNA expression compendium
Expression variance explained: 0.13%

Member genes:
- pdhR (b0113): DNA-binding transcriptional dual regulator PdhR [Transcription]
- ecpA (b0293): common pilus major subunit [Function unknown]
- ecpR (b0294): DNA-binding transcriptional dual regulator MatA [Transcription]
- borD (b0557): DLP12 prophage; prophage lipoprotein BorD [Function unknown]
- ompT (b0565): outer membrane protease VII (outer membrane protein 3b) [Cell wall/membrane/envelope biogenesis]
- ybjG (b0841): undecaprenyl pyrophosphate phosphatase [Lipid transport and metabolism]
- ybjX (b0877): DUF535 domain-containing protein YbjX [Function unknown]
- phoP (b1130): DNA-binding transcriptional dual regulator PhoP [Transcription]
- iraM (b1160): anti-adaptor protein IraM, inhibitor of sigma(S) proteolysis [Transcription]
- ydeT (b1505): fimbrial usher domain-containing protein YdeT [Cell motility]
- rstA (b1608): DNA-binding transcriptional regulator RstA [Transcription]
- rstB (b1609): sensory histidine kinase RstB [Signal transduction mechanisms]
- slyB (b1641): outer membrane lipoprotein SlyB [Cell wall/membrane/envelope biogenesis]
- yoaE (b1816): putative inner membrane protein [Inorganic ion transport and metabolism]
- yoaL (b4751): protein YoaL
- yebO (b1825): uncharacterized protein YebO [Function unknown]
- mgrB (b1826): PhoQ kinase inhibitor [Function unknown]
- pmrD (b2259): signal transduction protein PmrD [Function unknown]
- mgtA (b4242): Mg(2(+)) importing P-type ATPase [Inorganic ion transport and metabolism]
- opgB (b4359): phosphoglycerol transferase I [Cell wall/membrane/envelope biogenesis]
